Organism: Candida tropicalis MYA-3404
Source: Gene Ontology annotations
Aspect: biological process
Evidence codes: IEA electronic annotation

Genes annotated directly (1):
- FCY21 (purine-cytosine permease): acts upstream of or within, IEA

GO term: cytosine transport
The directed movement of cytosine, 4-amino-2-hydroxypyrimidine, into, out of or within a cell, or between cells, by means of some agent such as a transporter or pore.
Identifier: GO:0015856
Synonyms: cytosine transmembrane transport
Parent terms: is a pyrimidine nucleobase transport
